Curated Gene Ontology annotations of one organism
Evidence codes: EXP inferred from experiment; IPI physical interaction; ISS sequence or structural similarity

molecular adaptor activity (molecular function, GO:0060090)
- N (Nucleoprotein): enables, EXP PMID:12621042; enables, EXP PMID:16046624; enables, EXP PMID:25510932

molecular condensate scaffold activity (molecular function, GO:0140693)
- N: enables, EXP PMID:32270045

protein binding (molecular function, GO:0005515)
- N: enables, IPI with UniProtKB:P03422 PMID:19275899; enables, IPI with UniProtKB:P03422 PMID:12621042; enables, IPI with UniProtKB:P03422 PMID:16046624

host cell cytoplasm (cellular component, GO:0030430)
- N: located in, ISS

host cell nucleus (cellular component, GO:0042025)
- N: located in, ISS

Organism: Measles virus strain Edmonston-B
